Curated Gene Ontology annotations of one organism
Evidence codes: ISS sequence or structural similarity

GTPase activity (molecular function, GO:0003924)
- L (RNA-directed RNA polymerase L): enables, ISS

extracellular region (cellular component, GO:0005576)
- G (Major surface glycoprotein G): located in, ISS

host cell Golgi membrane (cellular component, GO:0044178)
- SH (Small hydrophobic protein): located in, ISS
- F (Fusion glycoprotein F0): located in, ISS

host cell cytoplasm (cellular component, GO:0030430)
- P (Phosphoprotein): located in, ISS
- 1C (Non-structural protein 1): located in, ISS
- M2-2 (Protein M2-2): located in, ISS
- M (Matrix protein): located in, ISS
- L: located in, ISS
- M2-1 (Protein M2-1): located in, ISS
- N (Nucleoprotein): located in, ISS

host cell endoplasmic reticulum membrane (cellular component, GO:0044167)
- SH: located in, ISS

host cell mitochondrion (cellular component, GO:0033650)
- 1C: located in, ISS
- 1B (Non-structural protein 2): located in, ISS

host cell nucleus (cellular component, GO:0042025)
- 1C: located in, ISS
- M: located in, ISS
- M2-1: located in, ISS

host cell plasma membrane (cellular component, GO:0020002)
- G: located in, ISS
- M: located in, ISS
- SH: located in, ISS
- F: located in, ISS

virion membrane (cellular component, GO:0055036)
- G: located in, ISS
- SH: located in, ISS
- F: located in, ISS

Organism: Human respiratory syncytial virus B1
